Transcription factor: MYNN (myoneurin)
Species: Homo sapiens
Database: DoRothEA, low-confidence levels D and E
Confidence scale: A (highest, curated) to E (lowest, predicted from motifs or co-expression)

Confidence D, positive mode of regulation (487):
AATBC, ABCA7, AC005307.1, AC005307.4, AC104534.3, AC110781.3, ACACA, ACADVL, ACO2, ACTB, ACTN4, ADAMTSL4, ADAT1, ADCY3, ADCY7, ADGRE5, AFF1, AGAP3, AGPAT2, AGPAT3, AGPAT4, AGTRAP, AHDC1, AHNAK, AK2,
ALDH1A2, ALDOA, ANK1, ANKRD11, ANKRD13D, ANXA11, AP001628.6, ARFGAP1, ARHGAP22, ARHGEF1, ARHGEF2, ARID1A, ARID3A, ARL8A, ARPC1B, ARRDC1, ARVCF, ASPSCR1, ATG4B, ATOSB, ATP11A, ATP2A3, ATP2B4, ATP6V0A1, ATP6V0D1,
ATP6V1C2, BAHCC1, BAIAP2, BBC3, BCL9L, BCOR, BCR, BHLHE40, BIN3, BRD2, BRD4, BTBD2, C11orf24, C1orf159, C20orf204, CACNA2D4, CALML4, CAPN2, CARD9, CARS2, CBFA2T3, CBX4, CCAR2, CCDC17, CCDC57,
CCDC97, CCND3, CD151, CDC42BPG, CDC42EP4, CDC45, CDH23, CDK10, CEP170B, CEP68, CHD2, CHD9, CHERP, CHID1, CIC, CIRBP, CLIP2, CMIP, CNOT3, CNP, COMT, COPE, CORO1C, CPAMD8, CPSF1,
CRTC1, CSTPP1, CTBS, CTD, CTSB, CTSH, CXXC5, CYREN, CYTH1, CYTH2, DAZAP1, DBN1, DDX17, DDX39B, DENND4B, DGAT1, DGKQ, DGKZ, DHRS3, DLGAP1, DNAJB12, DNAJC19P5, DNM2, DNMT1, DOT1L,
DUS1L, E4F1, EEF1A1, EEF1D, EEF2K, EGFL7, EGLN2, EHBP1L1, EHD1, EIF5, ELF4, EML6, ENOSF1, EPHB4, ERCC1, ESYT1, ESYT2, FAAP20, FADS1, FAM229A, FANCA, FARP1, FASN, FBXO6, FCHO1,
FGFR3, FKBP2, FLNA, FLNC, FOXK1, FOXK2, FOXO3, FSCN1, GABRE, GALNT10, GATA2, GDF11, GFI1B, GGA2, GGA3, GIGYF1, GIPR, GLUL, GMPPB, GNAI2, GPI, GPSM1, GRAP2, GRK6, GSE1,
GTPBP2, HCFC1, HDAC5, HDAC6, HDAC7, HK1, HM13, HMBS, HMGN2, HNRNPL, HOOK2, HPCAL1, HSPB1, HSPG2, IGF2BP3, ILF3, IMPDH2, INPPL1, INTS11, IQSEC1, JADE2, JUP, KB, KCNH2, KCNN4,
KCP, KDM4B, KDM6B, KIFC3, KLC1, KLF3, KMT2D, KRABD3, KRT8, KSR1, LAMA5, LARP1, LAT2, LDB1, LDLR, LINC00963, LINC01029, LINC01287, LMNA, LONP1, LRRC41, LRRC75A, LTBP3, LTBP4, LYL1,
LZTR1, LZTS2, MAD1L1, MALAT1, MAMDC4, MAP3K12, MAP3K14, MAPK1, MAPK8IP3, MAPKAPK3, MARCHF3, MAU2, MC1R, MED15, MED16, MFSD12, MICAL1, MICAL2, MICALL2, MIDEAS, MIR3138, MIR5189, MIR6728, MKNK2, MLXIP,
MLXIPL, MMP17, MRNIP, MRPS22, MTFR1L, MTFR2, MTHFR, MTSS1, MYH9, MYL6, MYO18A, MYO19, NADK, NARF, NAT10, NBEAL2, NCLN, NCOR2, NDST1, NEAT1, NEDD4L, NEIL1, NFIA, NFIC, NFIX,
NHLRC4, NHSL3, NMRAL1, NMT1, NOL4L, NPRL3, NR4A2, NSD2, NUP210, NUP214, OCEL1, OVOL3, P2RX1, PACSIN2, PANK2, PCBP1, PCGF3, PCIF1, PDE4A, PDIA4, PDLIM1, PDLIM7, PDXK, PFKFB3, PFKFB4,
PFKL, PFKP, PHF19, PHLDB1, PIEZO1, PIGQ, PILRA, PIM1, PIM2, PKN1, PLCD1, PLD1, PLEC, PLEKHG5, PLEKHM2, PLXNA1, PODXL, POLE, PPIL2, PPM1F, PPP1R10, PPP2R5C, PRMT1, PROSER2, PRPF31,
PRR5, PRRC2A, PTBP1, PTDSS2, PTK2B, PTP4A2, PTP4A3, PTPN23, PTPRVP, PVT1, PXN, PYGM, QPRT, QRFP, RABL6, RAD9A, RALGDS, RAP1GAP, RARA, RASA3, RBMX, RCC1, RCOR1, RDH13, RERE,
RHOBTB3, RIPOR3, RMDN3, RN7SKP64, RNF123, RNPEPL1, RNU7-1, RRBP1, RREB1, RUFY1, RUNX1, SAMD4A, SCAP, SEC14L1, SEC16A, SECTM1, SEMA4B, SEMA4C, SEMA6B, SEPTIN9, SERTAD3, SETD1A, SFI1, SFPQ, SGSM3,
SH2B3, SH3BGRL3, SH3BP2, SH3BP5, SLC12A4, SLC16A3, SLC1A5, SLC20A1, SLC22A23, SLC22A4, SLC25A1, SLC25A10, SLC25A25, SLC25A37, SLC29A2, SLC2A1, SLC38A10, SLC39A13, SLC66A1, SLC6A6, SLC7A1, SLC9A1, SLFNL1, SMAD3, SMARCA2,
SMC1A, SMPD5, SND1, SNORA31, SNX5, SOCS2, SPEN, SPG11, SPHK1, SRC, SREBF1, SREBF2-AS1, SRPK3, SRRM2, SSBP3, SSBP4, ST3GAL2, ST6GAL1, STAT3, STAT5A, STAT6, STK11, STMN1, STON2, STXBP5,
SUN2, SYMPK, SYNGR2, TACC3, TACR2, TAL1, TALDO1, TBC1D14, TCEA2, TCF25, TCF3, TECR, TFR2, THRA, THUMPD3, TMC6, TMEM129, TMEM86B, TNFRSF1A, TOM1, TOP3B, TPCN1, TRA2B, TRIM8, TRPV2,
TSPAN14, TSTD2, TTC21A, TTLL12, TTLL3, TUBGCP6, TXNRD2, UBAC1, UBAP2, UBE2J2, UBE2N, UBXN6, UNC13D, UNKL, VAPA, VASN, VASP, VEGFA, VPS28, WARS1, WDR18, YDJC, YJEFN3, ZBTB48, ZBTB7B,
ZC3H12A, ZDHHC14, ZEB2, ZFAS1, ZFP36L1, ZFP36L2, ZFPM1, ZMIZ1, ZMYND8, ZNF276, ZNF687, ZNRF1
